PMC8223752-Table 3.xlsx-Down-reg-gene
Homo sapiens, Enrichr library Rummagene signatures

Study: PMC8223752
Set type: gene sets mined from supplementary tables of open-access papers
Resource: https://rummagene.com/

Labelled down (610):
AASS ABCA5 ABCA8 ABLIM1 ABTB2 ACACB ACKR3 ACSL1 ACTA2 ACTN2 ADAMTS1 ADAMTS5 ADCY2 ADGRF5 ADGRG2 ADH1A ADH1B ADH1C ADH5 ADIPOQ ADM ADRA2A AGT AGTR1 AKAP1
AKAP12 AKAP13 AKR1B1 AKR1B10 AKR1B15 AKR1C1 AKR1C2 AKR1C3 AKR1C4 ALDH6A1 AMOTL2 AMPH ANGPT1 ANGPTL4 ANGPTL7 ANK2 ANK3 AOC3 AOX1 APOB APOD APOLD1 AR AREG ARHGAP29
ARHGAP6 ARID5B ARMCX1 ASPH ASS1 ATF3 ATP1A2 ATP9A AXL BAG3 BCL6 BHLHE40 BHMT2 BIN1 BMP2 BMP5 BMPR1A BRD2 BRD4 BTG2 BZW2 C1QTNF1 C6 C7 CALCRL
CALD1 CAND2 CAP2 CASC3 CASQ2 CAV2 CAVIN1 CBLB CCDC47 CCDC59 CCDC86 CCN1 CCNB1IP1 CCNL1 CD36 CDC37L1 CDC42EP4 CDKN1A CDO1 CEBPB CEBPD CEBPZ CFD CFH CHD7
CHRDL1 CIDEC CIRBP CKMT2 CLIC5 CLIP1 CLK1 CLK4 CLSTN2 CNN1 CNN3 COLEC12 COPS2 COX7A1 CP CREB5 CRIM1 CRLF1 CRY1 CRYAB CSRP3 CTNNAL1 CUTC CXCL1 CXCL2
CXCL3 CYBRD1 CYP26B1 CYP4B1 DAAM2 DCN DDR2 DDX21 DDX24 DDX3Y DDX50 DEPP1 DIAPH2 DIMT1 DLC1 DLG5 DNAJB1 DNAJB4 DNTTIP2 DUOX2 DUSP1 DYNLT3 EBF2 ECE1 ECHDC2
ECHDC3 EDNRB EFHD1 EFNB2 EGFR EGR1 EHBP1 EIF1 EIF1B EIF3A EIF3E EIF4A2 EIF4G1 EMP1 EMX2 ENO3 ENPP1 ENPP4 EPS8 EREG ESF1 ETS2 EYA4 F8 FABP4
FADS1 FAH FAM107A FAM110B FAM13A FBLN2 FERMT2 FGF13 FHL1 FHL5 FHOD3 FKBP5 FNBP1L FNDC4 FOS FOSB FOSL1 FOSL2 FOXC1 FOXO1 FOXO3 FXYD1 FYCO1 FZD10 FZD4
G0S2 GABARAPL1 GABARAPL3 GADD45A GADD45B GAS1 GBE1 GDF15 GHR GJA4 GPD1 GPD1L GPRASP1 GPRC5A GPX3 GRAMD1B GRB10 GRK5 GSN GSTM3 GTF2IRD1 GTPBP4 GULP1 GYPC H1-0
H3-3A H3-5 HACD1 HAS1 HAS2 HBEGF HES1 HLF HNRNPA0 HNRNPA1 HNRNPA1L2 HNRNPA1L3 HOXA10 HPGDS HS3ST2 HSDL2 HSP90AA1 HSP90AA4P HSP90AB1 HSP90AB3P HSPA1A HSPA9 HSPB2 HSPB6 HSPB7
HSPB8 HTATSF1 ID2 ID4 IER2 IER3 IFRD1 IGFBP5 IGFBP6 IL1R1 IL33 IL6 IMPA2 INHBB INPP5A IRS1 IRS2 ISCA1 ITGA7 ITGBL1 JADE1 JAG1 JUN JUNB JUND
KANK1 KANK2 KCNAB1 KCNK3 KHDRBS3 KIT KLF10 KLF2 KLF4 KLF9 KLHL21 KRR1 KTN1 LAMA2 LARP6 LDB3 LDLR LEP LGALSL LGR4 LIF LIFR LIMCH1 LMCD1 LMO3
LMOD1 LPAR1 LPL LRP1B LRRC2 LTBP4 LYVE1 MAB21L2 MAGI2 MAL MAN1A1 MAOA MAP1B MAP1LC3B MAP1LC3B2 MAP3K20 MAPK6 MARCHF1 MAT2A MCL1 MECOM METAP2 MFAP5 MID1IP1 MKNK2
MLF1 MMD MORC4 MPC1 MPDZ MRTFB MT1X MT2A MTHFD2 MTRR MTUS1 MXI1 MYBPC1 MYF6 MYH1 MYH11 MYH2 MYH7 MYL3 MYL9 MYO5C MYOC MYOM1 MYOT MYOZ1
NAA15 NAP1L1 NAV2 NBEA NCKAP1 NDNF NDRG2 NDUFAF4 NEDD4 NEDD9 NET1 NFE2L1 NFIB NFIC NFIL3 NID1 NOP16 NOVA1 NPEPPS NPY1R NQO1 NR2F2 NR3C2 NR4A1 NR4A2
NR4A3 NRIP1 NTRK2 NUAK1 NUCLEOLIN OLFM1 OSBPL1A OSR2 P2RY14 PARD3 PCK1 PCNP PCOLCE2 PDE1A PDE2A PDGFD PDK4 PDLIM5 PEBP1 PELI1 PELI2 PER1 PEX5 PFKFB3 PFKM
PFN2 PHC2 PHF20 PHKA1 PHLDA1 PHLPP1 PHYH PID1 PIGA PIK3R1 PIR PITX1 PLAAT3 PLEKHA1 PLIN1 PLIN2 PLN PLPP3 PLSCR4 PMP22 PNN PNPLA2 PNRC1 PPARG PPARGC1A
PPL PPP1CB PPP1R15A PPP1R3C PRDX6 PRRG1 PUS7 PXDC1 RAB21 RAI2 RAMP2 RAN RBMS1 RBMS3 RBP4 RBPMS RCAN2 RECK RERGL RETREG1 REV3L RGCC RGS16 RGS5 RHOB
RHOBTB3 RHOQ RNASE4 RND3 RNF11 RNF146 RPL13 RPL22 RRAD RRP15 RSL1D1 RYR3 S1PR1 SAP18 SASH1 SAV1 SCD SDC4 SECISBP2L SEMA3E SEMA3G SERPINA3 SERPINA5 SF3B1 SFRP1
SGCA SGCE SGCG SH3BP5 SKP1 SLC16A7 SLC19A2 SLC25A36 SLC25A37 SLC38A2 SLC3A2 SLC6A8 SLC7A8 SLCO4A1 SLK SLPI SMAD3 SMPX SNAI1 SNED1 SNTA1 SOBP SOCS2 SOCS3 SORBS1
SORBS2 SOX17 SOX5 SOX9 SPARCL1 SPART SPEG SPOCK1 SPRY1 SPRY2 SPSB1 SPTBN1 SREK1 SRPX SRRM2 SRSF11 SRSF4 SRSF5 SRSF7 SSBP2 ST13 ST13P4 ST13P5 STAC STOM
STON1 STON1-GTF2A1L STXBP1 SUCLA2 SUN1 SVEP1 SVIL SYBU SYNPO2L TACC2 TAF7 TAGLN TBC1D8 TCF7L1 TCF7L2 TCIM TFPI TGFBR2 TGFBR3 TGIF1 THBD TIMP3 TIMP4 TIPARP TJP1
TLN2 TM4SF1 TMEM100 TMEM135 TMEM38B TMEM47 TMOD1 TMX4 TNNC2 TNS2 TOB1 TOB2 TOX3 TPD52L1 TPM1 TPM2 TPSAB1 TPSB2 TRA2B TRAK2 TRDN TRHDE TRIB1 TRIP10 TSC22D1
TSKU TSPAN7 TSPAN8 TSPYL1 TSPYL6 TTN TUBB2A TXNIP UAP1 UBA2 UBAP1 UGP2 USP47 UST VEGFA VGLL4 VLDLR WASF3 WDR43 WIF1 WNT11 YAP1 YBX3 YES1 ZBTB16
ZBTB20 ZC3H15 ZCCHC24 ZEB1 ZFAND5 ZFP36 ZFP36L1 ZFPM2 ZHX2 ZNF395
